mitotic spindle organization
Gallus gallus, Gene Ontology annotations

A process that is carried out at the cellular level which results in the assembly, arrangement of constituent parts, or disassembly of the microtubule spindle during a mitotic cell cycle.

Identifier: GO:0007052
Synonyms: mitotic spindle organisation; spindle organization and biogenesis during mitosis
Parent terms: is a spindle organization; is a microtubule cytoskeleton organization involved in mitosis
Child terms with annotated genes: mitotic spindle elongation (6); mitotic spindle disassembly (3); mitotic spindle assembly (30)
Aspect: biological process
Evidence codes: IBA biological aspect of ancestor; IEA electronic annotation; ISS sequence or structural similarity

Genes annotated directly (7):
- DCTN2 (dynactin subunit 2): involved in, IBA; IEA
- NUDC (nuclear distribution C, dynein complex regulator): involved in, IEA; ISS
- EFHC1 (EF-hand domain containing 1): involved in, IBA; IEA
- PLK2 (polo like kinase 2): involved in, IBA; IEA
- NDC80 (NDC80, kinetochore complex component): involved in, ISS; IEA
- KIF2A (kinesin heavy chain member 2A): involved in, IEA; ISS
- AURKB (aurora kinase B): involved in, IEA; IBA

Genes annotated directly: involved in, IBA (15):
CEP57 BIRC5 CENPH DLGAP5 PLK1 NUF2 KIF12 LOC768589 PCNT PTPA DCTN6 KIF4B DYNC1H1 PLK3 STIL

Genes annotated directly: involved in, IEA (15):
BCCIP CCDC66 CENPE CEP126 CFAP100 FAM110A ILK MAP1S RCC1 SBDS SPC25 TACC1 TACC2 TACC3 TBCE

Further genes annotated to more specific terms (29):
AAAS ABRAXAS1 ABRAXAS2 ARHGEF10 CCDC61 CEP192 CLASP2 KIF11 KIF20B KIF23 LOC429032 LSM14A MAP10 MZT1 PIBF1 PRC1 PRICKLE1 RAB11A RACGAP1 SMC3 SPAST SPATA5L1 SPICE1 STAG2 TPX2
UHRF1 VCP WRAP73 ZNF207
